Organism: Rattus norvegicus
Source: Gene Ontology annotations
Aspect: biological process
Further genes annotated only to more specific terms: 373
Evidence codes: IEA electronic annotation; ISO sequence orthology

Genes annotated directly (3):
- Greb1l (GREB1 like retinoic acid receptor coactivator): acts upstream of or within, ISO
- Kdr (kinase insert domain receptor): involved in, IEA
- Prkx (protein kinase cAMP-dependent X-linked catalytic subunit): involved in, ISO

GO term: epithelial tube morphogenesis
The process in which the anatomical structures of a tube are generated and organized from an epithelium. Epithelial tubes transport gases, liquids and cells from one site to another and form the basic structure of many organs and tissues, with tube shape and organization varying from the single-celled excretory organ in Caenorhabditis elegans to the branching trees of the mammalian kidney and insect tracheal system.
Identifier: GO:0060562
Parent terms: is a morphogenesis of an epithelium; is a tube morphogenesis
Child terms with annotated genes: embryonic heart tube morphogenesis (65); branching morphogenesis of an epithelial tube (171); mammary gland duct morphogenesis (41); endothelial tube morphogenesis (16); renal tubule morphogenesis (85); otic vesicle morphogenesis (9); metanephric tubule morphogenesis (11); epithelial tube formation (162); nephric duct morphogenesis (14)
